MYOG (part 2 of 3)
Homo sapiens, Harmonizome dataset ENCODE Transcription Factor Targets

myogenin (myogenic factor 4). Myogenin is a muscle-specific transcription factor that can induce myogenesis in a variety of cell types in tissue culture. It is a member of a large family of proteins related by sequence homology, the helix-loop-helix (HLH) proteins. It is essential for the development of functional skeletal muscle. [provided by RefSeq, Jul 2008] (NCBI Entrez Gene Database, 4656)

Link: http://www.ncbi.nlm.nih.gov/gene/4656
Set type: transcription factor
Association: target gene-transcription factor associations by binding of transcription factor near transcription start site of gene
Measurement: transcription factor DNA-binding by ChIP-seq

Genes, continued:
GPATCH8, GPBP1, GPC1, GPC2, GPC6, GPCPD1, GPD1, GPD1L, GPD2, GPER1, GPHN, GPM6B, GPN3, GPR107, GPR132, GPR135, GPR137C, GPR146, GPR150, GPR153, GPR155, GPR156, GPR157, GPR158, GPR176,
GPR180, GPR19, GPR20, GPR27, GPR3, GPR37, GPR37L1, GPR6, GPR62, GPR68, GPR84, GPR88, GPRC5B, GPRC5C, GPRIN3, GPS1, GPSM1, GPT, GPT2, GPX1, GPX4, GPX7, GRAMD1A, GRAMD1B, GRAMD4,
GRB14, GRB2, GREB1L, GRHL1, GRHL2, GRHL3, GRHPR, GRID2IP, GRIK2, GRIK5, GRIN1, GRIN2D, GRINA, GRIP1, GRK4, GRK5, GRM6, GRSF1, GRTP1, GSAP, GSC, GSC2, GSDMD, GSE1, GSK3B,
GSN, GSPT1, GSPT2, GSR, GSS, GSTCD, GSTM1, GSTM5, GSTO1, GSTP1, GSTZ1, GTF2A1, GTF2A2, GTF2B, GTF2H1, GTF2H2, GTF2H3, GTF2H5, GTF2I, GTF3A, GTF3C1, GTF3C3, GTF3C4, GTPBP1, GTPBP10,
GTPBP2, GTPBP4, GTPBP6, GUCD1, GUCY2EP, GUF1, GUK1, GUSB, GXYLT1, GXYLT2, GYG1, GYPC, GYS1, GZF1, H1-0, H1-1, H1-10, H1-2, H1-3, H1-4, H1-5, H1-8, H19, H2AC20, H2AC21,
H2AJ, H2AX, H2AZ1, H2AZ2, H2BC21, H2BC6, H2BP2, H3-3A, H3-3B, H3C1, H3C2, H4C14, H4C16, H6PD, HABP2, HABP4, HACD1, HACD2, HACD3, HACE1, HADHA, HADHB, HAGH, HAPLN4, HAPSTR1,
HARBI1, HARS1, HARS2, HAS2, HASPIN, HAUS2, HAUS4, HAUS8, HBEGF, HBP1, HCFC2, HCN1, HCN3, HCN4, HCRT, HDAC10, HDAC11, HDAC2, HDAC3, HDAC5, HDDC2, HDDC3, HDGF, HDGFL1, HDHD2,
HDHD3, HDHD5, HDIP1, HDLBP, HEATR3, HEATR5A, HEATR5B, HEATR6, HECA, HECTD1, HECTD3, HECTD4, HECW2, HEG1, HELQ, HELZ2, HENMT1, HERC2, HERC3, HERC4, HERPUD1, HERPUD2, HES1, HES6, HEXA,
HEXB, HEXD, HEXIM1, HEXIM2, HEY1, HEY2, HFE, HGFAC, HGH1, HGS, HGSNAT, HHAT, HHATL, HHEX, HHIPL1, HIBADH, HIC2, HID1, HIF1A, HIGD1A, HIGD1C, HILPDA, HINFP, HINT1, HINT2,
HINT3, HIP1, HIP1R, HIPK1, HIPK2, HIPK3, HIRA, HIVEP1, HIVEP2, HJURP, HJV, HK2, HKDC1, HLA-A, HLA-DMA, HLF, HLX, HM13, HMBOX1, HMCES, HMG20A, HMGA1, HMGA2, HMGB1, HMGCR,
HMGCS2, HMGN1, HMGN2, HMGN3, HMGXB3, HMGXB4, HMMR, HMOX1, HMX3, HNF1B, HNRNPA0, HNRNPA1, HNRNPA2B1, HNRNPA3, HNRNPAB, HNRNPD, HNRNPDL, HNRNPH1, HNRNPH3, HNRNPK, HNRNPL, HNRNPLL, HNRNPR, HNRNPU, HNRNPUL2,
HOGA1, HOMER1, HOMER3, HOOK2, HOOK3, HORMAD1, HOXA1, HOXA11, HOXA11-AS, HOXA13, HOXA3, HOXA7, HOXA9, HOXB2, HOXC10, HOXC11, HOXC12, HOXC13, HOXC9, HOXD1, HP1BP3, HPCA, HPCAL1, HPDL, HPN,
HPS1, HPS3, HPS4, HPS5, HPS6, HRC, HRCT1, HRH1, HRH3, HRK, HS1BP3, HS2ST1, HS3ST3A1, HS3ST3B1, HS6ST1, HSBP1, HSD11B2, HSD17B1, HSD17B10, HSD17B12, HSD17B13, HSD17B14, HSD17B4, HSD17B8, HSD3B7,
HSDL1, HSF1, HSF2, HSF2BP, HSF4, HSF5, HSP90AA1, HSP90AB1, HSP90B1, HSPA13, HSPA14, HSPA4, HSPA4L, HSPA5, HSPA8, HSPA9, HSPB2, HSPB3, HSPB7, HSPB8, HSPB9, HSPBAP1, HSPD1, HSPE1, HSPG2,
HSPH1, HTR1B, HTR2B, HTR6, HTR7, HTRA1, HTRA2, HTRA3, HTRA4, HTT, HUNK, HUS1, HYCC1, HYCC2, HYLS1, HYOU1, HYPK, IAH1, IARS1, IBA57, IBTK, ICAM4, ICAM5, ID1, ID3,
IDH2, IDH3A, IDI1, IDNK, IDO1, IER2, IER3, IER5L, IFFO1, IFI27L1, IFI30, IFITM10, IFITM3, IFNAR1, IFNAR2, IFNGR1, IFRD1, IFRD2, IFT140, IFT172, IFT20, IFT22, IFT38, IFT46, IFT52,
IFT54, IFT80, IFT88, IGDCC4, IGF1R, IGF2BP2, IGF2BP3, IGF2R, IGFALS, IGFBP1, IGFBP2, IGFBP3, IGFBP4, IGFBP5, IGFBP6, IGFBP7, IGFBPL1, IGFN1, IGHMBP2, IGSF11, IGSF23, IGSF3, IHH, IKZF1, IKZF2,
IKZF5, IL10RB, IL11RA, IL13RA1, IL17B, IL17C, IL17D, IL17RA, IL17RC, IL17RD, IL21R, IL23A, IL27RA, IL3RA, IL4I1, IL4R, IL6, IL6R, IL6ST, ILF3, ILK, ILKAP, IMMP2L, IMMT, IMP3,
IMP4, IMPA2, IMPACT, IMPDH1, INA, INAFM1, INAVA, INF2, ING1, ING2, ING3, ING5, INHA, INHBB, INIP, INKA2, INO80, INO80D, INPP4A, INPP5E, INPP5F, INPP5K, INPPL1, INSIG1, INSL3,
INSL6, INSM2, INSR, INTS1, INTS10, INTS12, INTS13, INTS14, INTS15, INTS6, INTS7, INTS8, INTS9, INVS, IP6K2, IP6K3, IPMK, IPO11, IPO13, IPO4, IPO5, IPO7, IPO9, IPPK, IQCB1,
IQCC, IQCE, IQCH, IQCK, IQGAP1, IQGAP3, IQSEC1, IQSEC2, IRAK1, IRAK1BP1, IRAK2, IRAK3, IRF1, IRF2, IRF2BP1, IRF2BP2, IRF2BPL, IRF3, IRGQ, IRS1, IRS2, IRX2, IRX3, IRX5, ISCA1,
ISCA2, ISCU, ISG20, ISG20L2, ISL1, ISLR, ISLR2, ISM1, ISOC1, IST1, ISY1, ISYNA1, ITFG1, ITFG2, ITGA11, ITGA3, ITGA4, ITGA5, ITGA6, ITGB1, ITGB1BP1, ITGB3, ITGB4, ITGB5, ITGB6,
ITGB7, ITGB8, ITM2B, ITPK1, ITPKC, ITPR2, ITPR3, ITPRID2, ITPRIP, ITPRIPL2, ITSN1, ITSN2, IVNS1ABP, IZUMO1, IZUMO4, JAG1, JAG2, JAGN1, JAK1, JAK2, JAM2, JARID2, JAZF1, JCAD, JDP2,
JKAMP, JMJD1C, JMJD4, JMJD6, JMJD8, JMY, JOSD1, JOSD2, JPH1, JPH2, JPT1, JPT2, JPX, JRK, JSRP1, JTB, JUN, JUNB, JUND, JUP, KANK2, KANK3, KANK4, KANSL1, KANSL1L,
KANSL2, KANSL3, KARS1, KAT14, KAT2A, KAT2B, KAT6A, KAT6B, KAT7, KAT8, KATNAL1, KATNBL1, KATNIP, KAZALD1, KBTBD11, KBTBD12, KBTBD13, KBTBD2, KBTBD3, KBTBD4, KBTBD6, KBTBD7, KCMF1, KCNA3, KCNA7,
KCNAB2, KCNB1, KCNC1, KCNC2, KCNC3, KCNC4, KCND3, KCNF1, KCNG2, KCNG3, KCNH1, KCNH2, KCNH3, KCNIP2, KCNJ12, KCNJ2, KCNJ4, KCNK12, KCNK13, KCNK2, KCNK4, KCNK5, KCNK6, KCNK9, KCNMA1,
KCNMB4, KCNN1, KCNN2, KCNN3, KCNN4, KCNQ1OT1, KCNQ4, KCNT1, KCP, KCTD10, KCTD11, KCTD13, KCTD15, KCTD16, KCTD17, KCTD18, KCTD20, KCTD21, KCTD3, KCTD5, KCTD6, KCTD7, KCTD8, KCTD9, KDELR2,
KDELR3, KDM1A, KDM1B, KDM2A, KDM3A, KDM3B, KDM4B, KDM4D, KDM5A, KDM5B, KDM6A, KDM6B, KDM7A, KDSR, KEAP1, KHDC4, KHDRBS1, KHDRBS3, KHK, KIAA0232, KIAA0319, KIAA0319L, KIAA0408, KIAA0513, KIAA0586,
KIAA0930, KIAA1143, KIAA1328, KIAA1549, KIAA2013, KICS2, KIDINS220, KIF13A, KIF13B, KIF15, KIF16B, KIF17, KIF19, KIF1A, KIF1B, KIF21A, KIF21B, KIF26B, KIF3A, KIF3B, KIF3C, KIF5B, KIF5C, KIF9, KIFBP,
KIFC1, KIFC2, KIFC3, KIN, KISS1R, KITLG, KIZ, KL, KLC1, KLC2, KLC3, KLF1, KLF10, KLF11, KLF13, KLF14, KLF16, KLF2, KLF3, KLF4, KLF5, KLF6, KLF7, KLF9, KLHDC1,
KLHDC10, KLHDC2, KLHDC4, KLHDC8A, KLHDC8B, KLHDC9, KLHL10, KLHL11, KLHL14, KLHL15, KLHL17, KLHL18, KLHL2, KLHL20, KLHL21, KLHL22, KLHL23, KLHL24, KLHL25, KLHL26, KLHL27, KLHL29, KLHL30, KLHL31, KLHL34,
KLHL36, KLHL40, KLHL41, KLHL42, KLHL7, KLHL8, KLHL9, KLK11, KLK15, KLRG2, KMT2A, KMT2B, KMT2C, KMT2E, KMT5B, KNOP1, KPNA1, KPNA3, KPNA4, KPNA7, KPNB1, KRAS, KREMEN1, KREMEN2, KRIT1,
KRT31, KRT72, KRT78, KRT8, KRT80, KRTAP1-3, KRTAP1-4, KRTAP1-5, KRTAP10-7, KRTAP16-1, KRTAP2-4, KRTAP4-1, KRTAP4-2, KRTAP4-3, KRTAP4-6, KRTAP4-7, KRTAP4-8, KRTAP4-9, KRTAP5-4, KRTAP9-3, KRTAP9-9, KRTCAP2, KSR1, KSR2, KTI12,
KXD1, KY, KYAT3, L2HGDH, L3HYPDH, L3MBTL1, L3MBTL2, L3MBTL3, L3MBTL4, LACC1, LACTB, LACTB2, LAD1, LAG3, LAMA1, LAMA2, LAMA5, LAMB1, LAMB3, LAMC1, LAMC2, LAMC3, LAMP1, LAMP2, LAMTOR1,
LAMTOR2, LAMTOR4, LANCL1, LANCL2, LANCL3, LAP3, LAPTM4A, LAPTM4B, LARGE1, LARP1, LARP1B, LARP4B, LARP6, LARS2, LAS1L, LASP1, LATS1, LATS2, LAYN, LBH, LBR, LBX1, LCA5L, LCMT2, LCORL,
LCTL, LDAF1, LDAH, LDB1, LDB3, LDHA, LDLR, LDLRAD3, LDLRAD4, LDLRAP1, LEF1, LEFTY1, LEFTY2, LEMD1, LEMD2, LEMD3, LENG8, LENG9, LEPR, LEPROTL1, LETM1, LETM2, LETMD1, LFNG, LGALS1,
LGALS12, LGALS3, LGALS4, LGALS7, LGALS8, LGALSL, LGI2, LGR4, LGR5, LGR6, LHCGR, LHFPL2, LHFPL3, LHFPL6, LIAS, LIG4, LIMA1, LIMD1, LIMD2, LIMK1, LIMK2, LIMS1, LIMS2, LIN28A, LIN37,
LIN52, LIN7A, LIN7C, LIN9, LINGO2, LINS1, LIPT2, LITAF, LIX1L, LLPH, LMAN2, LMBR1, LMBR1L, LMBRD1, LMBRD2, LMCD1, LMF1, LMF2, LMLN, LMNA, LMNB1, LMNB2, LMNTD2, LMO4, LMOD1,
LMOD2, LMOD3, LMTK2, LNPEP, LNPK, LNX2, LOC100129361, LOC100505767, LOC100505841, LOC100652824, LOC646862, LONP1, LONP2, LONRF1, LORICRIN, LOX, LOXL3, LOXL4, LPAR1, LPAR2, LPCAT1, LPCAT3, LPCAT4, LPGAT1, LPIN1,
LPIN2, LPIN3, LPP, LRATD1, LRATD2, LRBA, LRCH1, LRCH4, LRFN1, LRFN4, LRG1, LRIG1, LRIG2, LRIG3, LRP10, LRP11, LRP12, LRP2, LRP5, LRP6, LRP8, LRPPRC, LRR1, LRRC1, LRRC10B,
LRRC14, LRRC17, LRRC20, LRRC24, LRRC25, LRRC26, LRRC27, LRRC30, LRRC3C, LRRC40, LRRC47, LRRC4C, LRRC57, LRRC58, LRRC59, LRRC73, LRRC75A, LRRC75B, LRRC8A, LRRC8B, LRRC8C, LRRC8D, LRRCC1, LRRFIP1, LRRFIP2,
LRRIQ3, LRRK1, LRRK2, LRRN1, LRRN2, LRRN4, LRRTM1, LRSAM1, LRTM2, LRTOMT, LRWD1, LSM1, LSM11, LSM12, LSM14A, LSM14B, LSM2, LSM3, LSM4, LSM6, LSM7, LSMEM1, LSP1, LSR, LSS,
LTA4H, LTB, LTB4R2, LTBP1, LTBP2, LTBP3, LTBR, LTO1, LTV1, LUC7L2, LURAP1L, LUZP1, LYAR, LYN, LYNX1, LYPD6, LYPLA1, LYPLAL1, LYRM2, LYRM4, LYRM7, LYRM9, LYSMD2, LYSMD3, LYSMD4,
LYST, LYZL4, LZIC, LZTR1, LZTS2, LZTS3, M6PR, MAB21L2, MAB21L4, MACF1, MACIR, MACO1, MACROD1, MACROH2A1, MAD2L2, MADD, MAEA, MAF, MAF1, MAFA, MAFB, MAFF, MAFG, MAFK, MAGEB3,
MAGED1, MAGI1, MAGI3, MAIP1, MAL2, MALAT1, MALSU1, MALT1, MAMDC2, MAML1, MAML3, MAMSTR, MAN1A1, MAN1A2, MAN1B1, MAN1C1, MAN2A1, MAN2A2, MAN2B2, MAN2C1, MANBA, MANEA, MANEAL, MANF, MAP1B,
MAP1LC3A, MAP1LC3B, MAP1S, MAP2, MAP2K1, MAP2K2, MAP2K3, MAP2K4, MAP2K5, MAP2K7, MAP3K1, MAP3K10, MAP3K11, MAP3K12, MAP3K14, MAP3K2, MAP3K20, MAP3K21, MAP3K3, MAP3K4, MAP3K5, MAP3K6, MAP3K7, MAP3K8, MAP3K9,
MAP4, MAP4K1, MAP4K2, MAP4K4, MAP4K5, MAP6, MAP6D1, MAP7D1, MAPDA, MAPK1, MAPK12, MAPK14, MAPK3, MAPK4, MAPK6, MAPK7, MAPK8, MAPK8IP3, MAPK9, MAPKAPK2, MAPKAPK5, MAPKBP1, MAPRE1, MAPRE2, MAPRE3,
MAPT, MARCHF11, MARCHF2, MARCHF3, MARCHF4, MARCHF5, MARCHF6, MARCHF7, MARCHF8, MARCHF9, MARCKS, MARCKSL1, MARK1, MARK2, MARK3, MARS1, MARS2, MARVELD1, MAST2, MAST3, MAST4, MASTL, MAT2A, MATCAP1, MATCAP2,
MATK, MATN2, MATN4, MAU2, MAVS, MAX, MAZ, MBD1, MBD2, MBD3, MBD5, MBD6, MBLAC1, MBLAC2, MBOAT2, MBP, MBTD1, MBTPS1, MC4R, MCAM, MCAT, MCC, MCCC1, MCCC2, MCEE,
MCFD2, MCM2, MCM3AP, MCM4, MCM7, MCMBP, MCOLN1, MCPH1, MCRIP2, MCRS1, MCTP1, MCTS2, MCU, MCUB, MCUR1, MDC1, MDFIC, MDH1, MDM2, MDP1, ME2, ME3, MEAF6, MEAK7, MECP2,
MECR, MED13, MED13L, MED15, MED17, MED18, MED20, MED21, MED23, MED26, MED27, MED28, MED30, MED31, MED7, MED9, MEDAG, MEF2A, MEF2B, MEF2C, MEF2D, MEGF10, MEGF8, MEGF9, MEIG1,
MEIS1, MEIS2, MELTF, MEMO1, MEN1, MEOX1, MERTK, MESP1, MESP2, MEST, MET, METAP1, METAP2, METRNL, METTL1, METTL14, METTL16, METTL18, METTL21A, METTL22, METTL23, METTL24, METTL25, METTL25B, METTL26,
METTL5, METTL6, METTL9, MEX3B, MEX3C, MEX3D, MFAP1, MFAP2, MFAP3, MFAP3L, MFF, MFGE8, MFHAS1, MFNG, MFSD1, MFSD11, MFSD12, MFSD2A, MFSD6L, MFSD8, MGA, MGAT1, MGAT2, MGAT3, MGAT4B,
MGLL, MGME1, MIA2, MIB1, MIB2, MICAL1, MICAL2, MICALL1, MICALL2, MICOS10, MICOS13, MICU1, MICU2, MICU3, MID1IP1, MIDEAS, MIDN, MIEF1, MIEF2, MIEN1, MIF, MIF4GD, MIGA2, MIMS1, MINDY1,
MINDY2, MINDY3, MINDY4, MINK1, MINPP1, MIPOL1, MIR1199, MIR1224, MIR132, MIR135B, MIR148A, MIR148B, MIR17, MIR17HG, MIR183, MIR18A, MIR190A, MIR190B, MIR191, MIR192, MIR194-2, MIR19A, MIR206, MIR20A, MIR21,
MIR210, MIR212, MIR219A1, MIR22, MIR22HG, MIR23A, MIR24-2, MIR26B, MIR27A, MIR2861, MIR3065, MIR338, MIR339, MIR33A, MIR345, MIR34A, MIR3960, MIR425, MIR486-1, MIR491, MIR5100, MIR574, MIR671, MIR675, MIR7-2,
MIR718, MIR760, MIR761, MIR762, MIR92A1, MIR96, MIRLET7B, MIRLET7I, MISO1, MISP, MITD1, MITF, MIX23, MIXL1, MKKS, MKLN1, MKNK2, MKRN1, MKRN3, MKS1, MLEC, MLF2, MLH1, MLLT1, MLLT11,
MLLT3, MLST8, MLX, MLXIP, MLYCD, MMAA, MMAB, MMADHC, MMD, MMP11, MMP14, MMP15, MMP23B, MMP28, MMRN2, MMS19, MMS22L, MNAT1, MND1, MNT, MOB1A, MOB1B, MOB2, MOB3A, MOB3B,
MOB3C, MOB4, MOCOS, MOCS3, MOGS, MON1B, MON2, MORC2, MORC3, MORC4, MORF4L1, MORF4L2, MORN1, MORN2, MORN5, MOSPD1, MOV10L1, MPC1, MPC2, MPDU1, MPDZ, MPG, MPHOSPH10, MPHOSPH8, MPHOSPH9,
MPI, MPND, MPP3, MPP4, MPPED2, MPRIP, MPV17L, MPV17L2, MPZL1, MRC2, MRE11, MREG, MRFAP1, MRGPRE, MRGPRF, MRI1, MRM1, MRM3, MRNIP, MRO, MROH1, MROH8, MRPL1, MRPL12, MRPL13,
MRPL14, MRPL15, MRPL17, MRPL18, MRPL20, MRPL21, MRPL23, MRPL28, MRPL30, MRPL33, MRPL34, MRPL38, MRPL39, MRPL4, MRPL40, MRPL41, MRPL42, MRPL43, MRPL44, MRPL45, MRPL47, MRPL48, MRPL49, MRPL52, MRPL53,
MRPL54, MRPL55, MRPL57, MRPL58, MRPL9, MRPS10, MRPS12, MRPS14, MRPS15, MRPS16, MRPS17, MRPS18A, MRPS18C, MRPS2, MRPS23, MRPS24, MRPS26, MRPS27, MRPS28, MRPS30, MRPS31, MRPS33, MRPS34, MRPS35, MRPS5,
MRPS6, MRPS7, MRPS9, MRRF, MRS2, MRTFA, MRTFB, MRTO4, MS4A10, MSANTD2, MSANTD3, MSC, MSH4, MSH6, MSI2, MSL1, MSL2, MSL3, MSLN, MSMO1, MSRB3, MST1, MST1R, MT3, MTA2,
MTA3, MTARC2, MTBP, MTCH1, MTCH2, MTCL1, MTCL2, MTDH, MTERF3, MTERF4, MTF1, MTF2, MTFR1, MTFR1L, MTG1, MTG2, MTHFD1L, MTHFD2, MTHFD2L, MTHFR, MTHFSD, MTIF2, MTIF3, MTMR1, MTMR10,
MTMR12, MTMR2, MTMR4, MTMR6, MTMR9, MTNAP1, MTNR1A, MTO1, MTPAP, MTRES1, MTRFR, MTSS1, MTSS2, MTTP, MTUS1, MTX2, MTX3, MUL1, MUM1, MUS81, MUSK, MUSTN1, MVB12B, MVK, MXD1,
MXD4, MXI1, MXRA7, MXRA8, MYADM, MYADML2, MYB, MYBL2, MYBPC1, MYBPC2, MYBPH, MYC, MYCBP, MYCBP2, MYCL, MYDGF, MYEF2, MYF5, MYG1, MYH1, MYH10, MYH3, MYH7, MYH9, MYL11,
MYL12A, MYL12B, MYL6B, MYL9, MYLIP, MYLK2, MYMK, MYNN, MYO10, MYO19, MYO1A, MYO1B, MYO1D, MYO1E, MYO5A, MYO5C, MYO6, MYO9A, MYO9B, MYOD1, MYOF, MYOG, MYOM2, MYOM3, MYORG,
MYOZ2, MYPN, MYPOP, MYRF, MYSM1, MZT1, N4BP1, N4BP2, N4BP3, NAA15, NAA16, NAA20, NAA25, NAA30, NAA38, NAA40, NAA50, NAA60, NAAA, NAB1, NAB2, NABP1, NABP2, NACA, NACC1,
NACC2, NADK, NADK2, NAE1, NAGK, NAGLU, NAGPA, NAGS, NAIF1, NAMPT, NANOG, NANOS1, NANS, NAP1L3, NAP1L4, NAPA, NAPB, NAPEPLD, NAPRT, NARF, NARS1, NARS2, NAT10, NAT14, NAT9,
NATD1, NAV1, NAXE, NBAS, NBEA, NBEAL1, NBEAL2, NBL1, NBN, NCALD, NCAM1, NCAPD3, NCAPG2, NCAPH2, NCBP1, NCBP2, NCBP3, NCDN, NCEH1, NCK1, NCK2, NCKAP1, NCKAP5L, NCKIPSD, NCLN,
NCOA1, NCOA2, NCOA3, NCOA5, NCOA7, NCS1, NDE1, NDEL1, NDFIP1, NDOR1, NDRG1, NDRG3, NDST1, NDST2, NDUFA10, NDUFA11, NDUFA13, NDUFA5, NDUFA6, NDUFA8, NDUFAB1, NDUFAF3, NDUFAF4, NDUFAF5, NDUFAF6,
NDUFAF7, NDUFAF8, NDUFB10, NDUFB2, NDUFB3, NDUFB5, NDUFB6, NDUFB7, NDUFB9, NDUFC1, NDUFC2, NDUFS2, NDUFS3, NDUFS5, NDUFS6, NDUFS7, NDUFS8, NDUFV1, NDUFV2, NEAT1, NEB, NECAB1, NECAB3, NECAP1, NECTIN1,
NECTIN2, NEDD1, NEDD4, NEDD4L, NEFH, NEFL, NEFM, NEGR1, NEIL1, NEK1, NEK2, NEK3, NEK4, NEK6, NEK8, NEK9, NELFA, NELFB, NEMP1, NEMP2, NENF, NEO1, NES, NETO1, NEU1,
NEURL1, NEURL2, NEURL4, NEUROG1, NEXN, NF1, NFAM1, NFAT5, NFE2, NFE2L1, NFE2L2, NFIB, NFIC, NFIL3, NFIX, NFKB1, NFKB2, NFKBIA, NFKBIB, NFKBIE, NFKBIL1, NFS1, NFX1, NFXL1, NFYB,
NFYC, NGFR, NGLY1, NHEJ1, NHERF1, NHERF2, NHLRC1, NHLRC2, NHLRC3, NHLRC4, NHP2, NHS, NIBAN1, NIBAN2, NIBAN3, NID2, NIN, NINJ1, NIP7, NIPA2, NIPAL2, NIPAL4, NIPBL, NIPSNAP2, NISCH,
NIT1, NIT2, NKAIN1, NKAIN2, NKAIN3, NKAIN4, NKAPD1, NKIRAS1, NKIRAS2, NKPD1, NKTR, NKX2-2-AS1, NKX2-4, NKX2-8, NKX3-1, NLE1, NLGN1, NLGN2, NLK, NLN, NLRC3, NME1, NME2, NME3, NME4,
NME6, NMNAT1, NMNAT2, NMNAT3, NMRAL1, NMRK1, NMRK2, NMT2, NNT, NOA1, NOB1, NOC4L, NOCT, NOD1, NOD2, NOG, NOL11, NOL12, NOL3, NOL4, NOL4L, NOL6, NOL7, NOL8, NOL9,
NOLC1, NOMO1, NOP14, NOP2, NOP56, NOP9, NOS1AP, NOS2, NOTCH1, NOTCH2, NOTUM, NOVA1, NOXO1, NPAS4, NPAT, NPBWR1, NPC1, NPC2, NPDC1, NPEPL1, NPEPPS, NPHP3, NPHP4, NPLOC4, NPM3,
NPNT, NPPC, NPR1, NPR2, NPR3, NPTN, NPTX1, NPTX2, NPTXR, NR1D1, NR1D2, NR2C1, NR2C2, NR2F1, NR2F6, NR3C2, NR4A1, NR4A2, NR6A1, NRAP, NRARP, NRBF2, NRBP1, NRBP2, NRCAM,
NRDC, NREP, NRF1, NRG3, NRIP1, NRM, NRN1L, NRON, NRP1, NRP2, NRTN, NRXN1, NRXN2, NSF, NSFL1C, NSG1, NSG2, NSL1, NSMAF, NSMCE1, NSMCE2, NSMCE3, NSMCE4A, NSMF, NSUN2,
NSUN3, NSUN4, NSUN5, NSUN6, NT5C, NT5C2, NT5C3A, NT5C3B, NT5DC1, NT5DC3, NT5E, NT5M, NTAN1, NTAQ1, NTHL1, NTN1, NTN3, NTN4, NTN5, NTRK2, NTSR2, NUAK1, NUB1, NUBPL, NUCLEOLIN,
NUDC, NUDCD1, NUDCD2, NUDCD3, NUDT16, NUDT16L1, NUDT17, NUDT18, NUDT19, NUDT22, NUDT3, NUDT4, NUDT5, NUDT6, NUDT8, NUDT9, NUF2, NUFIP2, NUMA1, NUMB, NUMBL, NUP107, NUP133, NUP153, NUP155,
NUP188, NUP205, NUP210, NUP214, NUP35, NUP42, NUP50, NUP54, NUP58, NUP62, NUP85, NUP93, NUP98, NUPR1, NUPR2, NUS1, NUSAP1, NUTF2, NVL, NWD1, NXN, NXPE3, NYAP1, OAF, OBI1,
OBSCN, OBSL1, OCEL1, OCIAD1, OCLN, ODAD4, ODC1, ODF2, ODR4, OGA, OGDH, OGDHL, OGFOD2, OGFOD3, OGFR, OGG1, OGN, OIP5, OLA1, OLFM2, OLFML2B, OLIG3, ONECUT3, OPA1, OPA3,
OPLAH, OPN4, OPRD1, OPTN, ORAI1, ORC3, ORC4, ORC5, ORC6, ORMDL1, ORMDL2, OSBP2, OSBPL11, OSBPL1A, OSBPL2, OSBPL3, OSBPL5, OSBPL6, OSBPL7, OSBPL8, OSBPL9, OSER1, OSGEP, OSGIN2, OSMR,
OST4, OSTF1, OSTM1, OTOA, OTOP1, OTOS, OTUB1, OTUD1, OTUD3, OTUD4, OTUD5, OTUD6B, OTUD7A, OTUD7B, OTULIN, OTULINL, OXA1L, OXCT1, OXLD1, OXR1, OXSM, OXSR1, OXTR, P2RX1, P2RX3,
P2RX4, P2RX5, P2RX6, P2RY1, P2RY2, P3H2, P3H4, P4HA1, P4HB, PA2G4, PABIR1, PABPC1, PABPC4, PABPN1, PABPN1L, PACC1, PACRG, PACS1, PACS2, PACSIN1, PACSIN2, PACSIN3, PADI2, PADI3, PADI4,
PADI6, PAFAH1B1, PAFAH1B2, PAFAH1B3, PAFAH2, PAG1, PAGR1, PAICS, PAIP1, PAIP2, PAIP2B, PAK1IP1, PAK2, PAK3, PAK6, PALB2, PALD1, PALLD, PALM, PALM2AKAP2, PALM3, PALMD, PALS1, PALS2, PAM16,
PAN3, PANK1, PANK2, PANK4, PANX1, PANX2, PAPLN, PAPOLA, PAQR4, PAQR7, PAQR9, PARD3, PARD3B, PARD6A, PARD6B, PARK7, PARM1, PARP1, PARP10, PARP11, PARP12, PARP16, PARP3, PARP4, PARP8,
PARVA, PARVB, PASK, PATJ, PATL1, PATZ1, PAWR, PAX2, PAXBP1, PAXIP1, PAXX, PBRM1, PBX2, PBX3, PBX4, PBXIP1, PC, PCARE, PCBD1, PCBD2, PCBP1, PCBP2, PCBP4, PCCA, PCCB,
PCDH1, PCDH19, PCDH7, PCDH8, PCDHA3, PCDHB13, PCDHGA12, PCDHGB6, PCDHGC3, PCDHGC4, PCED1A, PCED1B, PCF11, PCGF2, PCGF3, PCGF6, PCID2, PCIF1, PCK2, PCLO, PCM1, PCMT1, PCMTD1, PCNP, PCNT,
PCNX1, PCNX2, PCNX3, PCNX4, PCOLCE, PCSK7, PCSK9, PCYOX1, PCYOX1L, PCYT1A, PCYT2, PDCD2L, PDCD4, PDCD5, PDCD6IP, PDCD7, PDCL3, PDE10A, PDE12, PDE1A, PDE1B, PDE1C, PDE3B, PDE4A, PDE4DIP,
PDE5A, PDE7A, PDE8A, PDE8B, PDF, PDGFA, PDGFB, PDGFC, PDIA3, PDIA4, PDIA5, PDIA6, PDIK1L, PDK1, PDK2, PDK3, PDK4, PDLIM1, PDLIM2, PDLIM3, PDLIM4, PDLIM5, PDLIM7, PDP1, PDPK1,
PDPN, PDRG1, PDS5A, PDS5B, PDSS1, PDSS2, PDXDC1, PDXK, PDXP, PDZD7, PDZD8, PDZRN3, PDZRN4, PEA15, PEAK1, PEDS1, PEG10, PEG3, PELI1, PELI2, PELO, PELP1, PENK, PEPD, PER1,
PER2, PES1, PET117, PEX1, PEX10, PEX11B, PEX12, PEX13, PEX14, PEX2, PEX3, PEX5, PEX7, PFDN2, PFDN4, PFDN5, PFKL, PFKM, PFKP, PFN1, PFN2, PFN3, PGAM1, PGAM2, PGAM5,
PGAP1, PGAP4, PGBD5, PGD, PGF, PGGHG, PGK1, PGLS, PGM1, PGM2, PGM2L1, PGM5, PGP, PGPEP1, PGPEP1L, PGRMC2, PGS1, PHACTR4, PHAF1, PHC1, PHC2, PHC3, PHF1, PHF10, PHF12,
PHF13, PHF19, PHF20, PHF20L1, PHF21A, PHF21B, PHF23, PHF5A, PHF7, PHGDH, PHIP, PHKA1, PHKB, PHLDA1, PHLDA3, PHLDB1, PHLDB2, PHLDB3, PHLPP1, PHLPP2, PHOSPHO1, PHOSPHO2, PHTF1, PHTF2, PHYHD1,
PHYHIPL, PHYKPL, PI16, PI4K2B, PI4KA, PI4KB, PIAS1, PIAS2, PIAS3, PIAS4, PICALM, PICK1, PIERCE1, PIERCE2, PIEZO1, PIEZO2, PIF1, PIGC, PIGG, PIGK, PIGL, PIGM, PIGN, PIGO, PIGP,
PIGQ, PIGT, PIGV, PIGW, PIGZ, PIH1D2, PIK3AP1, PIK3C2A, PIK3C2B, PIK3CB, PIK3IP1, PIK3R1, PIK3R2, PIK3R3, PIM1, PIM3, PIMREG, PINK1, PINLYP, PINX1, PIP4K2A, PIP4K2B, PIP4K2C, PIP4P1, PIP4P2,
PISD, PITHD1, PITPNA, PITPNB, PITPNM1, PITRM1, PITX2, PITX3, PJA2, PKD1, PKD2, PKD2L2, PKDCC, PKDREJ, PKHD1, PKIA, PKIB, PKIG, PKM, PKN1, PKN2, PKN3, PKNOX1, PKNOX2, PKP1,
PKP2, PKP4, PLA2G12A, PLA2G15, PLA2G2E, PLA2G6, PLA2R1, PLAA, PLAAT1, PLAAT3, PLAAT5, PLAG1, PLAGL1, PLAGL2, PLBD2, PLCB1, PLCB3, PLCD1, PLCD3, PLCG1, PLCL1, PLCL2, PLCXD1, PLCXD2, PLCXD3,
PLD1, PLD2, PLD3, PLD4, PLD6, PLEC, PLEK2, PLEKHA1, PLEKHA2, PLEKHA4, PLEKHA7, PLEKHA8, PLEKHB1, PLEKHB2, PLEKHD1, PLEKHF1, PLEKHF2, PLEKHG3, PLEKHG5, PLEKHH1, PLEKHH2, PLEKHH3, PLEKHJ1, PLEKHM1, PLEKHM2,
PLEKHM3, PLEKHN1, PLEKHO1, PLGRKT, PLIN2, PLIN3, PLIN4, PLIN5, PLK2, PLK3, PLK4, PLK5, PLOD2, PLPBP, PLPP1, PLPP2, PLPP3, PLPP5, PLPP6, PLPP7, PLS3, PLSCR3, PLSCR4, PLTP, PLXDC1,
PLXNA1, PLXNA2, PLXNA3, PLXNA4, PLXNB1, PLXNB2, PLXNB3, PLXNC1, PLXND1, PMEL, PMEPA1, PMF1, PMM1, PMP22, PMPCA, PMS1, PMS2, PNCK, PNMA1, PNMA8B, PNMT, PNN, PNPLA2, PNPLA7, PNPLA8,
PNPO, PNPT1, PNRC1, PNRC2, POC1A, POC1B, PODXL, PODXL2, POFUT1, POFUT2, POFUT4, POGK, POGLUT3, POGZ, POLA2, POLD1, POLD2, POLD3, POLD4, POLDIP3, POLE, POLE3, POLE4, POLG, POLG2,
POLI, POLK, POLL, POLM, POLR1B, POLR1D, POLR1F, POLR1G, POLR1H, POLR1HASP, POLR2A, POLR2B, POLR2C, POLR2E, POLR2F, POLR2H, POLR2I, POLR2J, POLR2L, POLR2M, POLR3B, POLR3C, POLR3D, POLR3E, POLR3G,
POLR3GL, POLR3H, POLR3K, POLRMT, POM121L2, POMGNT2, POMP, POMT1, POMT2, PON2, POP4, POP7, POPDC1, POPDC2, POPDC3, POR, POU2AF3, POU2F1, POU2F2, POU3F1, POU3F2, POU4F1, POU4F3, POU6F1, PPA1,
PPA2, PPAN, PPARA, PPARD, PPARGC1B, PPAT, PPFIA1, PPFIA3, PPFIA4, PPFIBP1, PPHLN1, PPIA, PPIB, PPIC, PPIF, PPIG, PPIL3, PPIL4, PPIL6, PPIP5K2, PPL, PPM1A, PPM1B, PPM1D, PPM1E,
PPM1F, PPM1K, PPM1L, PPM1N, PPME1, PPOX, PPP1CA, PPP1CB, PPP1CC, PPP1R10, PPP1R12A, PPP1R12B, PPP1R12C, PPP1R13B, PPP1R13L, PPP1R14B, PPP1R14C, PPP1R14D, PPP1R15A, PPP1R15B, PPP1R16A, PPP1R18, PPP1R1B, PPP1R26, PPP1R37,
PPP1R3C, PPP1R3F, PPP1R7, PPP1R9B, PPP2CA, PPP2CB, PPP2R1A, PPP2R2A, PPP2R3A, PPP2R3C, PPP2R5A, PPP2R5B, PPP2R5C, PPP2R5D, PPP3CA, PPP3CB, PPP3CC, PPP3R1, PPP3R2, PPP4C, PPP4R1, PPP4R2, PPP4R3A, PPP4R3B, PPP4R4,
PPP5C, PPP6R1, PPP6R2, PPRC1, PPT1, PPTC7, PRADC1, PRAG1, PRC1, PRCP, PRDM1, PRDM15, PRDM2, PRDM4, PRDM5, PRDM6, PRDM9, PRDX2, PRDX3, PRDX5, PRDX6, PRELID2, PRELID3A, PRELID3B, PREP,
PREPL, PREX1, PREX2, PRICKLE1, PRIM2, PRIMPOL, PRKAA1, PRKAA2, PRKAB1, PRKAB2, PRKACA, PRKACB, PRKAG1, PRKAG2, PRKAG3, PRKAR1A, PRKAR2B, PRKCA, PRKCB, PRKCD, PRKCE, PRKCI, PRKD1, PRKDC, PRKN,
PRKRA, PRLHR, PRLR, PRMT1, PRMT2, PRMT2IP, PRMT3, PRMT5, PRMT6, PRMT7, PRMT9, PRNP, PROB1, PRODH, PRORP, PROSER1, PROSER2, PRP4K, PRPF18, PRPF19, PRPF3, PRPF38B, PRPF39, PRPF40A, PRPF40B,
PRPF6, PRPF8, PRPH2, PRPSAP1, PRR14, PRR16, PRR18, PRR22, PRR23A, PRR29, PRR3, PRR5, PRR7, PRRC1, PRRC2B, PRRC2C, PRRG1, PRRG4, PRRT4, PRRX1, PRRX2, PRSS12, PRSS22, PRSS23, PRSS33,
PRSS36, PRSS56, PRSS8, PRTG, PRUNE1, PRUNE2, PRX, PRXL2A, PRXL2C, PSAP, PSAT1, PSD, PSEN1, PSEN2, PSIP1, PSKH1, PSMA1, PSMA3, PSMA7, PSMB1, PSMB10, PSMB11, PSMB2, PSMB9, PSMC1,
PSMC2, PSMC3, PSMC3IP, PSMD11, PSMD12, PSMD2, PSMD3, PSMD4, PSMD5, PSMD6, PSMD7, PSME2, PSME3, PSME4, PSMF1, PSMG1, PSMG2, PSMG3, PSMG4, PSPH, PSPN, PSTK, PSTPIP1, PSTPIP2, PTAR1,
PTBP1, PTBP3, PTCD2, PTCH1, PTCHD1, PTDSS1, PTDSS2, PTEN, PTGDR2, PTGDS, PTGER1, PTGER3, PTGER4, PTGES2, PTGES3, PTGES3L, PTGFRN, PTGIR, PTGIS, PTGR2, PTGR3, PTGS1, PTHLH, PTK2, PTK7,
PTMA, PTMS, PTN, PTOV1, PTP4A1, PTP4A2, PTP4A3, PTPA, PTPMT1, PTPN1, PTPN11, PTPN12, PTPN13, PTPN14, PTPN18, PTPN2, PTPN21, PTPN23, PTPN3, PTPN4, PTPN5, PTPN6, PTPN7, PTPN9, PTPRA,
PTPRB, PTPRCAP, PTPRG, PTPRJ, PTPRK, PTPRM, PTPRN2, PTPRS, PTPRU, PTPRVP, PTRH1, PTRH2, PTRHD1, PTS, PTTG1IP, PTX3, PUF60, PUM1, PUM2, PUM3, PURA, PURB, PURG, PUS10, PUS7
